Organism: Homo sapiens
Source: Enrichr library Rare Diseases AutoRIF ARCHS4 Predictions
Set type: genes associated with a disease
Resource: https://amp.pharm.mssm.edu/geneshot/

Genes (200):
ABL1, ACACA, ACLY, ACTG1, ACTN1, ACTN4, ADAM9, ADGRL1, AFAP1, AFF4, AKT1, ANKRD52, ANTXR1, AP1S1, AP2B1, AP3D1, APP, ARHGAP35, ARHGEF17, ATN1, B4GALNT4, B4GALT2, BCAR1, BCL9L, BLTP2,
CAMSAP2, CANX, CBARP, CCAR2, CCDC85C, CCND1, CD276, CDC42BPB, CDH24, CDK16, CELF3, CEP170B, CHD3, CHD4, CIC, CKAP4, CLIC4, CLIP2, CLTC, CNOT12, COPG1, CRIM1, CSNK1E, CTIF, CTNNA1,
DAG1, DAPK3, DBN1, DCTN1, DDB1, DPYSL3, DVL3, DYNC1H1, EHD2, EIF4G1, EIF4G2, EMC1, EVC, EXOC7, EXT1, FAM168A, FAM168B, FBXL19, FKBP10, FLNA, FLNB, FRMD6, FSCN1, FUBP3, GALNT2,
GANAB, GCN1, GDI1, GNB1, GPC1, GPR107, GPRIN1, GTF2I, GTF3C1, HDLBP, HERC2, HMGXB3, HUWE1, ILF3, INCENP, INTS1, IPO7, IRS1, ITGA3, ITGB1, KDM5C, KHSRP, KIRREL1, KLC1, KLC2,
L1CAM, LAMC1, LARP1, LLGL1, LMNA, LMNB2, LOXL2, LRRC59, LSS, MAP4, MARCHF4, MAST2, MEGF8, MICAL3, MPRIP, MTCL1, MTCL2, MYH9, MYO1C, MYOF, NACC1, NCOR2, NCS1, NDST1, NFE2L1,
NIBAN2, NLGN2, NOMO1, NPLOC4, NSD2, PAFAH1B1, PFKP, PIP5K1A, PKM, PLEC, PLXNA1, PLXNB2, PODXL2, PRPF8, PRRC2A, PRRC2B, PTMS, PTPN11, PTPRK, PTPRS, PVR, PXDN, RAB11FIP5, RAD23B, RANGAP1,
RPTOR, RUSC2, SBF1, SCAF1, SCARF2, SCRIB, SCRN1, SEC16A, SEC61A1, SERPINH1, SH3BP4, SH3PXD2A, SHC1, SLC12A4, SLC39A7, SLC4A2, SMG5, SPTAN1, SPTBN1, SRCAP, SREBF2, STRN4, SUPT6H, SYDE1, TANC2,
TAOK2, TBC1D16, TEAD1, TIMP2, TMEM132A, TNPO1, TNPO2, TPM4, TRIO, TRRAP, TSSK5P, TTYH3, TUBB, TUBB3, UBA1, UBFD1, UBQLN1, UBR4, USP5, VAT1, VCP, YKT6, YWHAG, ZBTB12, ZC3H7B

Gene set: ROHHAD
